chemical compound accumulation: increased (magnesium cation)
Saccharomyces cerevisiae S288C, Saccharomyces Genome Database phenotype annotations

Parent terms: is a chemical compound accumulation: increased

Genes whose perturbation gives this phenotype (18):
- BRE5 (Bre5p): null, systematic mutation set PMID:23151179
- BUD23 (18S rRNA (guanine1575-N7)-methyltransferase): null, systematic mutation set PMID:23151179
- HIS6 (1-(5-phosphoribosyl)-5- ((5-phosphoribosylamino)methylideneamino)imidazole-4-carboxamide isomerase HIS6): null, systematic mutation set PMID:23151179
- HPR1 (Hpr1p): null, systematic mutation set PMID:23151179
- ITR1 (myo-inositol transporter ITR1): null, systematic mutation set PMID:23151179
- MSM1 (methionine--tRNA ligase MSM1): null, systematic mutation set PMID:23151179
- NAT3 (peptide alpha-N-acetyltransferase complex B subunit NAT3): null, systematic mutation set PMID:23151179
- PFD1 (prefolding complex chaperone subunit): null, systematic mutation set PMID:23151179
- PPQ1 (protein-serine/threonine phosphatase): null, systematic mutation set PMID:23151179
- PSD2 (phosphatidylserine decarboxylase 2): null, systematic mutation set PMID:23151179
- RPS19A (40S ribosomal protein eS19 RPS19A): null, systematic mutation set PMID:23151179
- RSM7 (mitochondrial 37S ribosomal protein uS7m RSM7): null, systematic mutation set PMID:23151179
- SFP1 (zinc-coordinating transcription factor SFP1): null, systematic mutation set PMID:23151179
- SKP2 (putative SCF ubiquitin ligase complex subunit SKP2): null, systematic mutation set PMID:23151179
- SYF2 (Syf2p): null, systematic mutation set PMID:23151179
- VHS2 (Vhs2p): null, systematic mutation set PMID:23151179
- YBL094C: null, systematic mutation set PMID:23151179
- YCK3 (casein kinase YCK3): null, systematic mutation set PMID:23151179
